Organism: Drosophila melanogaster
Source: Alliance of Genome Resources disease annotations
Evidence codes: IEA electronic annotation

Associated genes (2):
- Sar1 (Secretion-associated Ras-related 1): implicated via orthology, IEA based on SAR1 (Sce), SAR1B (Hsa), Sar1b (Mmu), sar1b (Dre)
- vib (vibrator): implicated via orthology, IEA based on Pitpna (Mmu)

Disease: chylomicron retention disease
A lipid metabolism disorder characterized by malnutrition, failure to thrive, growth failure, vitamin E deficiency and the absence of chylomicrons and apolipoprotein B48 post-prandially. It has an autosomal recessive inheritance pattern and has material basis in mutations in the SAR1B gene on chromosome 5q31.1.
Identifier: DOID:0060357
Synonyms: ANDD; Anderson disease; Anderson syndrome; CMRD; hypobetalipoproteinemia with accumulation of apolipoprotein B-like protein in intestinal cells; lipid transport defect of intestine
Parent terms: is a hypobetalipoproteinemia; is a Malabsorption Syndromes
